Organism: Mus musculus
Source: miEAA, GO Annotations indirect mature

microRNAs (2):
mmu-miR-149-5p mmu-miR-340-5p

microRNA set: 1-alkylglycerophosphocholine O-acyltransferase activity (GO:0047191)
